Organism: Homo sapiens
Source: Harmonizome dataset GAD Gene-Disease Associations
Set type: disease
Association: gene-disease associations curated from genetic association studies
Measurement: genetic association by data aggregation from genome-wide association and other genetic association studies

Genes (608):
ABCA1, ABCA5, ABCA6, ABCA7, ABCB1, ABCB11, ABCC1, ABCC2, ABCC3, ABCC4, ABCG2, ABCG8, ACE, ADH1C, AGO1, AGO2, AGT, AHR, AHRR, AIMP2, AKAP9, AKR1A1, AKR1C1, AKR1C2, AKR1C3,
AKR1C4, AKT1, AKT2, ALAD, ALDH1L1, ALDH2, ALK, ALOX12, ALOX15, ALOX5, AMACR, AMT, ANPEP, APAF1, APC, APEX1, APOA2, APOA4, APOE, ARHGDIB, ARNT, ATM, ATP1B2, ATR, AURKA,
AXIN2, BAG6, BAK1, BARD1, BAX, BCL2, BCL6, BCR, BHMT, BIRC2, BIRC3, BIRC5, BLM, BRAF, BRCA1, BRCA2, BRIP1, BTBD3, CALCR, CAMKK1, CARD10, CASP10, CASP3, CASP5, CASP6,
CASP7, CASP8, CASP9, CASR, CAV1, CBR1, CBR3, CBS, CCL2, CCL5, CCNA2, CCND1, CCND3, CCNH, CCR2, CCR3, CCR5, CD4, CD40, CD80, CD81, CD86, CDA, CDC25A, CDC25B,
CDC25C, CDH1, CDK4, CDK5, CDK7, CDKN1A, CDKN1B, CDKN1C, CDKN2A, CER1, CETP, CFH, CFLAR, CFTR, CGA, CHEK1, CHEK2, CHRNA1, CHRNA3, CHRNA5, CHRNA7, CHRNB4, CLPTM1L, COL18A1, COMT,
CRP, CSF1R, CSF2, CSF3, CSNK2A3, CSTF1, CTH, CTLA4, CTNNB1, CTSH, CX3CR1, CXCL12, CXCL8, CYBB, CYP11A1, CYP17A1, CYP19A1, CYP1A1, CYP1A2, CYP1B1, CYP24A1, CYP27B1, CYP2A13, CYP2A6, CYP2C19,
CYP2C8, CYP2C9, CYP2D6, CYP2E1, CYP3A4, CYP3A5, CYP3A7, CYP4F11, CYP7B1, DDX18, DGCR8, DHCR24, DHDH, DHFR, DICER1, DIO1, DNAJC18, DNMT3B, DRD1, DRD2, DRD4, DROSHA, DUSP1, DYNC2H1, EDN1,
EFNB3, EGF, EGFR, EIF3H, ELANE, ELAVL4, ENG, EPHX1, EPHX2, ERBB2, ERBB3, ERBB4, ERCC1, ERCC2, ERCC3, ERCC4, ERCC5, ERCC6, ESR1, ESR2, EXO1, EYA2, EZH2, EZR, FANCA,
FANCG, FAS, FASLG, FBXW7, FCER2, FDX1, FEN1, FGFR4, FHIT, FOS, FOXC1, FPGS, FTL, FZD7, GATA3, GC, GCLC, GCLM, GDF15, GEMIN4, GGH, GHR, GPC5, GPX1, GPX2,
GPX3, GPX4, GPX5, GPX6, GPX7, GRPR, GSK3B, GSR, GSS, GSTA1, GSTA2, GSTA3, GSTA4, GSTA5, GSTM1, GSTM2, GSTM3, GSTM4, GSTM5, GSTO1, GSTO2, GSTP1, GSTT1, GSTT2, GSTZ1,
GTF2H1, HADHA, HFE, HIF1A, HIF1AN, HLA-A, HLA-B, HLA-C, HLA-DQA1, HLA-DQB1, HLA-DRB1, HMGCR, HMOX1, HPGD, HPRT1, HRAS, HSD17B1, HSD17B2, HSD17B4, HSD3B1, HSD3B2, HSPA14, HSPA1A, HSPA1B, HSPA1L,
HSPA8, HSPB1, HSPB8, HTR1B, HTR1D, HUS1, ICAM1, IFNAR1, IFNAR2, IFNG, IFNGR1, IFNGR2, IFRD2, IGF1, IGF1R, IGF2, IGF2-AS, IGF2R, IGFALS, IGFBP1, IGFBP2, IGFBP3, IGFBP5, IGFBP6, IL10,
IL10RA, IL10RB, IL12A, IL12B, IL12RB1, IL13, IL15, IL15RA, IL16, IL18, IL1A, IL1B, IL1R1, IL1RAP, IL1RN, IL2, IL2RB, IL3, IL4, IL4R, IL5, IL5RA, IL6, IL6R, IL7R,
INSR, IREB2, IRF1, IRF3, IRS1, ITGA11, ITGB3, JAK3, KDR, KEAP1, KRAS, KRT23, LAPTM4B, LCAT, LDLR, LEP, LEPR, LIG1, LIG3, LIG4, LIPC, LITAF, LMO2, LMOD1, LOX,
LPL, LRP5, LRP6, LST1, LTA, MAD1L1, MAD2L1, MAFG, MAOA, MAP2K1, MAP2K4, MASP1, MATR3, MBD1, MBD2, MBD4, MBL2, MDM2, ME1, MEST, MET, METAP2, MGMT, MIF, MIR155,
MIR196A2, MLH1, MLLT3, MMP1, MMP12, MMP13, MMP2, MMP3, MMP7, MMP8, MMP9, MNAT1, MPDU1, MPG, MPO, MSH2, MSH3, MSH5, MSH6, MSR1, MSRA, MTHFD1, MTHFD2, MTHFR, MTOR,
MTR, MTRR, MUC1, MUTYH, MX1, MYBL2, MYC, MYCL, MYNN, MYO5A, NAT1, NAT2, NBN, NCF2, NCOA3, NCOA6, NEIL1, NFKB1, NFKBIA, NFKBIE, NINJ1, NME1, NOD2, NOS2, NOS3,
NQO1, NR1H4, NR1I2, NRAS, NUBP1, NUBP2, OCA2, OGG1, OPRD1, OPRM1, P2RX7, PAK6, PARP1, PARP4, PCDH7, PCNA, PCTP, PGR, PHB1, PIK3CA, PIM1, PIN1, PIWIL4, PLA2G2A, PLA2G6,
PLAU, PLAUR, PLK1, PMS1, PMS2, POLB, POLD1, POLE, POLI, PON1, POT1, PPARA, PPARD, PPARG, PPP1R12A, PPP2R1B, PRDM2, PRKDC, PSMA4, PTEN, PTGS1, PTGS2, PTH, RAB15, RAC1,
RACK1, RAD18, RAD23B, RAD51, RAD52, RAD54L, RAG1, RAN, RASA1, RASSF1, RB1CC1, RBFOX1, RERG, RET, REV1, RFC1, RGS17, RGS5, RGS6, RMDN2, RNASEL, ROS1, RPA4, RRM1, RXRA,
RXRB, S100A2, SAT1, SAT2, SCARB1, SCUBE2, SEC14L2, SELE, SELENOF, SELENOP, SEMA3B, SEPTIN2, SERPINA1, SERPINA3, SERPINB2, SERPINE1, SEZ6L, SFTPA1, SFTPB, SFTPD, SHBG, SHMT1, SLAMF1, SLC19A1, SLC23A1,
SLC23A2, SLC28A1, SLC29A3, SLC2A1, SLC2A4, SLC30A1, SLC30A4, SLC30A5, SLC39A2, SLC4A2, SLC6A3, SLCO1B1, SOAT2, SOD1, SOD2, SOD3, SRA1, SSPN, SSTR3, STAT1, STK11, STK39, STXBP5, SULT1A1, SUMO1,
TDG, TEP1, TERF1, TERF2, TERF2IP, TERT, TFF1, TFF3, TFRC, TGFB1, TGFBR1, TGM1, TGM5, TLR2, TLR9, TNF, TNFRSF10A, TNFRSF1A, TNFRSF1B, TNFRSF6B, TNIP1, TNKS, TP53, TP53BP1, TP53I3,
TP63, TP73, TSG101, TSPO2, TYMS, TYR, UBE2I, UCP3, UGT1A1, UGT1A4, UGT1A7, UGT1A9, VCAM1, VDR, VEGFA, WRAP53, WRN, XBP1, XIAP, XK, XPA, XPC, XPO5, XRCC1, XRCC2,
XRCC3, XRCC4, XRCC5, XRCC6, YAP1, ZFPM1, ZNF230, ZNF350

Gene set: lung cancer
A respiratory system cancer that is located_in the lung. (Human Disease Ontology, DOID_1324)
